Organism: Xenopus laevis
Source: Xenbase phenotype annotations

Genes whose perturbation gives this phenotype (6):
- atp4a.L (ATPase H+/K+ transporting subunit alpha L homeolog): morpholino injection PMID:25848696
- atp4a.S (ATPase H+/K+ transporting subunit alpha S homeolog): morpholino injection PMID:25848696
- dkk1.L (dickkopf WNT signaling pathway inhibitor 1 L homeolog): mRNA injection PMID:25848696
- dkk1.S (dickkopf WNT signaling pathway inhibitor 1 S homeolog): mRNA injection PMID:25848696
- dsp.L (desmoplakin L homeolog): morpholino injection PMID:30935896
- dsp.S (desmoplakin S homeolog): morpholino injection PMID:30935896

Phenotype: abnormally decreased number of small secretory cell
The presence of a reduced number of small secretory cell.
Identifier: XPO:0131379
Synonyms: Reduced number of small secretory cell
